Compound: SJ000044417
Species: Homo sapiens
Database: DGIdb

Targets (6):
- APOBEC3F (apolipoprotein B mRNA editing enzyme catalytic subunit 3F): DTC
- APOBEC3G (apolipoprotein B mRNA editing enzyme catalytic subunit 3G): DTC
- ATAD5 (ATPase family AAA domain containing 5): DTC
- IDH1 (isocitrate dehydrogenase (NADP(+)) 1): DTC
- NFE2L2 (NFE2 like bZIP transcription factor 2): DTC
- POLB (DNA polymerase beta): DTC
